Organism: Homo sapiens
Source: Orphanet rare diseases and associated genes

Associated genes (1):
- LTBP2 (latent transforming growth factor beta binding protein 2): disease-causing germline mutation(s), PMID:20179738 PMID:22025892

Disease: Glaucoma secondary to spherophakia/ectopia lentis and megalocornea
Glaucoma secondary to spherophakia/ectopia lentis and megalocornea is a rare, genetic, non-syndromic developmental defect of the eye disorder characterized by congenital megalocornea associated with spherophakia and/or ectopia lentis leading to pupillary block and secondary glaucoma. Additional features may include flat irides, iridodonesis, axial myopia, very deep anterior chambers, miotic, oval pupils without well-defined borders, ocular pain and irritability manifesting as conjunctival injection, corneal edema and central scarring, as well as a high arched palate.
Identifier: ORPHA:238763
Parent terms: is a Congenital malformation of the eye with glaucoma as a major feature; is a Genetic congenital malformation of the eye with glaucoma as a major feature
